alpha-conotoxin PnIA
Homo sapiens, Probes & Drugs

Targets (5):
- CHRNB2 (cholinergic receptor nicotinic beta 2 subunit): cellular pActivity 8.11
- CHRNB3 (cholinergic receptor nicotinic beta 3 subunit): cellular pActivity 7.96
- CHRNA5 (cholinergic receptor nicotinic alpha 5 subunit): antagonist
- CHRNA6 (cholinergic receptor nicotinic alpha 6 subunit): cellular pActivity 7.96
- CHRNA3 (cholinergic receptor nicotinic alpha 3 subunit): cellular pActivity 8.11
